# DNA synthesis involved in UV-damage excision repair

Organism: Macaca mulatta
Source: Gene Ontology annotations
Aspect: biological process
Evidence codes: IBA biological aspect of ancestor

Any DNA synthesis that is involved in UV-damage excision repair.

Genes annotated directly (1):
- POLD3 (DNA polymerase delta 3, accessory subunit): involved in, IBA

Identifier: GO:1904161
Synonyms: DNA synthesis involved in UV-damaged DNA endonuclease-dependent excision repair; DNA synthesis involved in UVDE-dependent excision repair; DNA synthesis involved in UVER
Parent terms: is a DNA synthesis involved in DNA repair; part of UV-damage excision repair
